regulation of engulfment of apoptotic cell (GO:1901074)
Caenorhabditis elegans, WormEnrichr library GO Biological Process GeneRIF

Set type: genes linked to the term through PubMed papers that mention both

Genes (13):
- cdc-42 (Cell division control protein 42 homolog)
- ced-1 (Cell death abnormality protein 1)
- ced-10 (Ras-related protein ced-10)
- ced-12 (Cell death abnormality protein 12)
- ced-5 (Dedicator of cytokinesis protein 1)
- ced-7 (ABC transporter ced-7;ABC transporter domain-containing protein)
- ced-8 (Cell death abnormality protein 8)
- lst-4 (PX domain-containing protein;Sorting nexin lst-4)
- mtm-1 (Phosphatidylinositol-3,5-bisphosphate 3-phosphatase mtm-1)
- nrf-5 (Nose resistant to fluoxetine protein 5)
- pat-2 (Integrin alpha pat-2)
- rab-5 (small monomeric GTPase)
- tbc-2 (PH domain-containing protein)
